GO term: protein serine/threonine kinase activity
Species: Danio rerio
Database: Gene Ontology annotations
Description: Catalysis of the reactions: ATP + protein serine = ADP + protein serine phosphate, and ATP + protein threonine = ADP + protein threonine phosphate.
Identifier: GO:0004674
Parent terms: is a protein kinase activity
Child terms with annotated genes: transmembrane receptor protein serine/threonine kinase activity (15); DNA-dependent protein kinase activity (1); AMP-activated protein kinase activity (2); calcium/calmodulin-dependent protein kinase activity (17); myosin light chain kinase activity (5); cyclic nucleotide-dependent protein kinase activity (9); cyclin-dependent protein serine/threonine kinase activity (17); eukaryotic translation initiation factor 2alpha kinase activity (1); diacylglycerol-dependent serine/threonine kinase activity (19); G protein-coupled receptor kinase activity (7); MAP kinase activity (12); MAP kinase kinase kinase activity (20); ribosomal protein S6 kinase activity (4); pyruvate dehydrogenase (acetyl-transferring) kinase activity (3); MAP kinase kinase kinase kinase activity (4); RNA polymerase II CTD heptapeptide repeat kinase activity (5); IkappaB kinase activity (2); calcium-dependent protein serine/threonine kinase activity (2); Fas-activated serine/threonine kinase activity (1); histone H3T6 kinase activity (1); [hydroxymethylglutaryl-CoA reductase (NADPH)] kinase activity (2); tau-protein kinase activity (16); Rho-dependent protein serine/threonine kinase activity (2)
Aspect: molecular function
Evidence codes: IBA biological aspect of ancestor; IDA direct assay; IEA electronic annotation; ISS sequence or structural similarity

Genes annotated directly (7):
- aurkb (aurora kinase B): enables, IEA; ISS
- cdk9 (cyclin dependent kinase 9): enables, ISS
- cdkl1 (cyclin dependent kinase like 1 (CDC2 related kinase)): enables, IBA; ISS PMID:29574323
- dclk2a (doublecortin like kinase 2a): enables, IDA PMID:20097902; IEA; ISS PMID:17498644
- mapk8b (mitogen-activated protein kinase 8b): enables, ISS
- plk4 (polo-like kinase 4 (Drosophila)): enables, ISS
- sik3 (SIK family kinase 3): enables, IEA; ISS

Genes annotated directly: enables, IEA (295):
braf, rock2b, pimr172, ulk2, mark2a, pimr150, dclk1a, riok2, si:ch211-165a10.2, lmtkb, si:ch211-171h4.3, prkceb, hipk1b, acvr2bb, pask, cdk4, pimr148, prkg3, tgfbr2l, mark1, si:dkey-240h12.4, triob, wnk1b, gak, wnk2,
gsk3bb, phkg1b, grk5, pimr115, clk2a, mapk7, map4k1, pimr135, camkk2, acvr1bb, tnk2a, stk36, camk2g1, cdk18, csnk2a4, myo3b, grk5l, si:dkey-248f6.3, rskrb, prkg2l, map4k3a, si:ch211-57m13.9, stk31, haspin, nme7,
mast4, lmtka, pimr48, ksr2, pimr213, pimr47, acvr2ab, pimr131, nuak1b, alpk3a, cdc42bpaa, pik3cg, mtor, pimr136, irak1, hipk1a, map4k5, eef2k, plk3, rps6ka3b, pimr147, cdk16, spegb, ksr1a, alpk3b,
cdk6, si:ch211-151m7.3, rock1, map3k14a, cdk14, rock2a, map3k10, map3k14b, rps6ka1, si:ch73-60h1.1, cdk13, pimr52, mapk10, si:ch211-1i11.3, mark3a, pnck, hipk3a, lrrk1, prkacba, taok3a, pdik1l, hunk, lmtk3, tnni3k, acvr1l,
prkg1a, stk40, si:ch211-198e20.10, dapk1, zmp:0000000653, bmpr1ba, ern2, si:dkey-8e10.3, map3k4, map3k20b, stk33, caska, dyrk3, nek11, map3k19, pimr190, pimr46, pimr55, pimr179, csnk2a1, taok3b, pimr58, abr, alpk2, mark2b,
sbk1, prkd1, dapk3, tgfbr2a, raf1b, uhmk1, pimr153, raf1a, pimr188, srpk1b, rps6ka2, pimr193, prkar1b, eif2ak1, ttbk1b, trpm7, map3k9, pimr129, si:dkey-58b18.7, pimr214, wee1, trioa, pak5, pimr50, cdk17,
ksr1b, lrrk2, mylk4a, pimr132, grk7b, pimr51, pak6a, nek6, pimr144, rps6kal, brsk2b, si:dkey-58i8.5, tnk1, pimr133, alpk1, pimr210, mark4b, camk1gb, rps6ka3a, pimr84, wnk1a, pimr71, ripk4, acvrl1, zgc:158659,
ulk1b, acvr1ba, mylk2, brsk1a, cdk12, camk2g2, map3k5, gsk3aa, si:dkey-80c24.1, pimr82, pimr146, prkg1b, pimr145, pimr130, mapk9, camk1b, map3k13, stk38b, grk4, mark4a, myo3a, cita, pimr119, si:dkey-91m11.5, citb,
dyrk4, irak4, spega, pik3ca, kalrna, tgfbr2b, acvr1c, tnikb, mapk3, acvr2aa, pimr95, stk17a, mylk5, nek1, wu:fc43d05, pikfyve, map3k8, tnk2b, mark3b, mylka, gsk3ba, hipk2, mknk1, eif2ak4, si:ch211-122l14.5,
taf1, pimr120, aak1a, si:rp71-17i16.5, cdk19, csnk1g2b, dapk2b, pkn1b, nek9, grk3, pimr93, camk2b2, bmpr1ab, bcr, prkg2, obscnb, prkacaa, pik3r4, lmtk2, si:ch211-217i17.1, camk2a, ripk3, grk6, kalrnb, limk2,
pimr94, map2k4a, nim1ka, wnk4b, prkd4, map3k15, si:ch73-212p10.2, si:dkey-211e20.8, pimr201, si:rp71-1l17.1, map3k7, mylk4b, eif2ak3, pimr80, ern1, grk7a, dcaf1, si:ch73-122k23.1, map2k4b, obscna, map3k20a, mylkb, prkg1l, caskb, pimr199,
map3k21, dclk2b, pimr118, pimr138, camk2b1, pimr54, cdk21, pimr63, nek5, pimr123, pimr127, vrk3, pimr187, map4k3b, camk1a, ttn.1, pimr169, pimr134, bub1, prkx

Genes annotated directly: enables, IEA; IBA (141):
aak1b, akt3b, atm, atr, bmp2k, brsk1b, brsk2a, bsk146, camkk1a, cdc42bpab, cdc42bpb, cdc7, cdk10, cdk11b, chek1, chek2, clk4a, clk4b, csnk1da, csnk1db, csnk1g1, csnk1g2a, csnk2a2b, dapk2a, dclk3,
dyrk1ab, dyrk1b, dyrk2, hipk3b, ikbkb, lats2, limk1b, map3k1, map3k12, mast1a, mast1b, mast2, mast3a, mast3b, mink1, nek10, nek7, nek8, nim1kb, nlk2, nuak1a, nuak2, pak1, pak4, pak6b,
pbk, pim2, pim3, pimr100, pimr109, pimr117, pimr124, pimr140, pimr141, pimr142, pimr151, pimr154, pimr156, pimr157, pimr158, pimr167, pimr175, pimr211, pimr64, pimr65, pimr66, pimr67, pimr68, pimr81, pkn1a,
pkn2a, pkn2b, pkn3, plk2a, prkaa1, prkaa2, prkcaa, prkcab, prkcbb, prkcdb, prkcea, prkcg, prkchb, prkcq, prkd2, prkd3, prkdc, prpf4ba, pskh1, rps6ka4, rps6ka5, rps6kb1a, sgk1, sgk2b, si:ch211-195b13.1,
si:ch211-220i18.4, si:ch211-27e6.1, si:ch211-285c6.3, si:dkey-112g5.3, si:dkey-192d15.2, si:dkey-265c15.9, si:dkey-93l1.6, si:zfos-2326c3.2, sik1, sik2a, sik2b, slka, slkb, smg1, snrka, srpk2, srpk3, stk24b, stk25a, stk25b, stk3, stk38l, stk39, taok1a, taok1b,
taok2a, taok2b, tlk1a, tlk1b, tlk2, tnika, tp53rk, ttbk1a, ttbk2a, ttbk2b, unm_sa1261, vrk2, wnk3, wnk4a, zgc:86598, zmp:0000000881

Genes annotated directly: enables, IBA (18):
map3k22, map3k3, fam20ca, fam20cb, ttk, mapk12a, nrbp2a, chuk, si:ch211-250g4.3, tesk1a, mapk14b, tesk1b, mapk14a, mapk15, mapk13, cdk20, fjx1, map3k2

Genes annotated directly: enables, IEA; ISS; IBA (4):
mastl, vrk1, prkci, melk

Shown not to apply (1):
- whr1 (winged helix repair factor 1): enables, IBA

Further genes annotated to more specific terms (14):
- bckdk (branched chain keto acid dehydrogenase kinase)
- bmpr2a (bone morphogenetic protein receptor type 2a)
- camk2d1 (calcium/calmodulin dependent protein kinase II delta 1)
- camk2d2 (calcium/calmodulin dependent protein kinase II delta 2)
- camkvb (CaM kinase like vesicle associated b)
- cdk15 (cyclin dependent kinase 15)
- cdk8 (cyclin dependent kinase 8)
- eng (endoglin)
- fastk (Fas activated serine/threonine kinase)
- gdnfa (glial cell derived neurotrophic factor a)
- gfra1a (gdnf family receptor alpha 1a)
- mylk3 (myosin light chain kinase 3)
- pdk1 (pyruvate dehydrogenase kinase, isozyme 1)
- pdk3a (pyruvate dehydrogenase kinase, isozyme 3a)
